# Gü2602

Organism: Homo sapiens
Source: Probes & Drugs

Targets (4):
- CTSB (cathepsin B): biochemical pActivity 9.34
- CTSL (cathepsin L): covalent; biochemical pActivity 6.64
- CTSS (cathepsin S): biochemical pActivity 9.75
- REP: biochemical pActivity 4.4
